Organism: Aspergillus nidulans FGSC A4
Source: Gene Ontology annotations
Aspect: biological process
Evidence codes: IBA biological aspect of ancestor

Genes annotated directly (2):
- ANIA_05456 (uncharacterized protein): involved in, IBA
- ANIA_07246 (uncharacterized protein): involved in, IBA

Further genes annotated to more specific terms (1):
ANIA_01635

GO term: regulatory ncRNA-mediated heterochromatin formation
A heterochromatin formation-based gene silencing process mediated by a regulatory non-coding RNA molecule that occur before the beginning of trancription.
Identifier: GO:0031048
Synonyms: ncRNA-mediated heterochromatin formation; RNA interference-like chromatin silencing; RNA-dependent heterochromatin formation; RNA-mediated chromatin silencing; RNA-mediated transcriptional silencing; RNAi-directed chromatin silencing
Parent terms: is a regulatory ncRNA-mediated gene silencing; is a heterochromatin formation
Child terms with annotated genes: siRNA-mediated heterochromatin formation (1)
